regulation of fat cell apoptotic process (GO:1904649)
Homo sapiens, miEAA, GO Annotations indirect mature

microRNAs (18):
hsa-miR-1178-3p, hsa-miR-122-5p, hsa-miR-145-5p, hsa-miR-15a-5p, hsa-miR-15b-5p, hsa-miR-16-5p, hsa-miR-186-5p, hsa-miR-195-5p, hsa-miR-3191-5p, hsa-miR-326, hsa-miR-330-5p, hsa-miR-374b-5p, hsa-miR-4476, hsa-miR-518c-5p, hsa-miR-6764-3p, hsa-miR-6824-3p, hsa-miR-6876-5p, hsa-miR-92a-3p
